# inositol-1,2,4,5,6-pentakisphosphate 5-phosphatase activity

Organism: Candida albicans SC5314
Source: Gene Ontology annotations
Aspect: molecular function
Evidence codes: IEA electronic annotation

Catalysis of the reaction: 1D-myo-inositol 1,2,4,5,6-pentakisphosphate + H2O = 1D-myo-inositol 1,2,4,6-tetrakisphosphate + phosphate.

Genes annotated directly (1):
- INP52: enables, IEA

Identifier: GO:1990651
Parent terms: is a inositol pentakisphosphate phosphatase activity
